microRNA set: C3orf14
Species: Homo sapiens
Database: miEAA, NPInter mature

microRNAs (13):
hsa-miR-15b-5p, hsa-miR-503-3p, hsa-miR-424-5p, hsa-miR-374a-3p, hsa-miR-374b-3p, hsa-miR-16-1-3p, hsa-miR-1251-5p, hsa-miR-497-3p, hsa-miR-103a-2-5p, hsa-miR-758-3p, hsa-miR-369-3p, hsa-miR-410-3p, hsa-miR-195-3p
